Organism: Mus musculus
Source: Mouse Genome Informatics, Mammalian Phenotype annotations of single-gene genotypes

Genes whose perturbation gives this phenotype (30):
- Trp73 (transformation related protein 73): Trp73<tm1Fmc>/Trp73<tm1Fmc> PMID:22160706
- Plxna2 (plexin A2): Plxna2<tm1Hfu>/Plxna2<tm1Hfu> PMID:17296555; Plxna2<tm1Hfu>/Plxna2<tm1Hfu> PMID:20484647
- Kcnj6 (potassium inwardly-rectifying channel, subfamily J, member 6): Kcnj6<wv>/Kcnj6<wv> PMID:8574680
- Ston2 (stonin 2): Ston2<tm1Vha>/Ston2<tm1Vha> PMID:23345427
- ag (agitans): ag/ag PMID:13263446
- Ppp3ca (protein phosphatase 3, catalytic subunit, alpha isoform): Ppp3ca<tm1Jse>/Ppp3ca<tm1Jse> PMID:9084440
- Mt3 (metallothionein 3): Mt3<tm1Rpa>/Mt3<tm1Rpa> PMID:14637104
- Slc30a3 (solute carrier family 30 (zinc transporter), member 3): Slc30a3<tm1Rpa>/Slc30a3<tm1Rpa> PMID:9990090
- Mir124a-1hg (Mir124-1 host gene (non-protein coding)): Mir124a-1hg<tm1Tfur>/Mir124a-1hg<tm1Tfur> PMID:35868558
- Lyst (lysosomal trafficking regulator): Lyst<bg>/Lyst<bg> PMID:1523694
- Ckb (creatine kinase, brain): Ckb<tm1Bew>/Ckb<tm1Bew> PMID:12059977
- Chl1 (cell adhesion molecule L1-like): Chl1<tm1Mtg>/Chl1<tm1Mtg> PMID:12391163
- Fmr1 (fragile X messenger ribonucleoprotein 1): Fmr1<tm1Cgr>/Y PMID:11918288
- Lrrk2 (leucine-rich repeat kinase 2): Lrrk2<tm1Arte>/Lrrk2<tm1Arte> PMID:23270607
- Lgi1 (leucine-rich repeat LGI family, member 1): Lgi1<tm1.1Ics>/Lgi1<tm1.1Ics> PMID:20659958
- Nrp2 (neuropilin 2): Nrp2<Gt(GST039)Byg>/Nrp2<Gt(GST039)Byg> PMID:10707971
- Sema6b (sema domain, transmembrane domain (TM), and cytoplasmic domain, (semaphorin) 6B): Sema6b<tm1Hfu>/Sema6b<tm1Hfu> PMID:20484647
- Olig3 (oligodendrocyte transcription factor 3): Olig3<tm1Qiu>/Olig3<tm1Qiu> PMID:18829970
- Dcx (doublecortin): Dcx<tm1Caw>/Y PMID:19342486
- Mical1 (microtubule associated monooxygenase, calponin and LIM domain containing 1): Mical1<tm1.2Past>/Mical1<tm1.2Past> PMID:25007825
- St8sia2 (ST8 alpha-N-acetyl-neuraminide alpha-2,8-sialyltransferase 2): St8sia2<tm1Jxm>/St8sia2<tm1Jxm> PMID:15140899
- Plxna4 (plexin A4): Plxna4<tm1Hfu>/Plxna4<tm1Hfu> PMID:17296555
- Plxna3 (plexin A3): Plxna3<tm1Matl>/Plxna3<tm1Matl> PMID:11683995; Plxna3<tm1Matl>/Y PMID:11683995
- Ywhaz (tyrosine 3-monooxygenase/tryptophan 5-monooxygenase activation protein, zeta polypeptide): Ywhaz<Gt(OST432062)Lex>/Ywhaz<Gt(OST432062)Lex> PMID:22124272
- Gdi1 (GDP dissociation inhibitor 1): Gdi1<tm1Toni>/Y PMID:12354782
- Cacng2 (calcium channel, voltage-dependent, gamma subunit 2): Cacng2<stg>/Cacng2<stg> PMID:8229188
- Sema6a (sema domain, transmembrane domain (TM), and cytoplasmic domain, (semaphorin) 6A): Sema6a<Gt(KST069)Byg>/Sema6a<Gt(KST069)Byg> PMID:20484647
- Hld (hippocampal lamination defect): Hld/Hld PMID:4044940; Hld/Hld PMID:4137683
- Nr2e1 (nuclear receptor subfamily 2, group E, member 1): Nr2e1<tm1Gsc>/Nr2e1<tm1Gsc> PMID:9394001
- Tuba1a (tubulin, alpha 1A): Tuba1a<Jna>/Tuba1a<+> PMID:17218254

Phenotype: abnormal hippocampal mossy fiber morphology
any anomaly in the extent or projection of the axons of a hippocampal granule cell, including dentate gyrus granule cell and CA3 granule cell, characterized by expansions (mossy fiber expansions) giving the fibers a mossy appearance
Identifier: MP:0002761
Synonyms: abnormal hippocampal mossy fibers; abnormal hippocampal mossy fibre morphology; abnormal hippocampal mossy fibres
Parent terms: is a abnormal hippocampus morphology
